Organism: Drosophila melanogaster
Source: Gene Ontology annotations
Aspect: biological process
Evidence codes: IMP mutant phenotype

Genes annotated directly (2):
- Gpdh1 (Glycerol-3-phosphate dehydrogenase 1): involved in, IMP PMID:19033156
- Adh (Alcohol dehydrogenase): involved in, IMP

GO term: ethanol metabolic process
The chemical reactions and pathways involving ethanol, CH3-CH2-OH, a colorless, water-miscible, flammable liquid produced by alcoholic fermentation.
Identifier: GO:0006067
Synonyms: ethanol metabolism
Parent terms: is a primary alcohol metabolic process
